# Radiohumeral Fusions with Other Skeletal and Craniofacial Anomalies

Organism: Rattus norvegicus
Source: Rat Genome Database disease ontology annotations
Evidence codes: ISO sequence orthology

Genes annotated directly (1):
- Cyp26b1 (cytochrome P450, family 26, subfamily b, polypeptide 1): ISO from OMIM; ISO from ClinVar PMID:25741868

Identifier: DOID:9000725
Synonyms: Craniosynostosis with radiohumeral fusions and other skeletal and craniofacial anomalies; CYP26B1-RELATED CONDITION; LETHAL OCCIPITAL ENCEPHALOCELE-SKELETAL DYSPLASIA SYNDROME; RHFCA
Parent terms: is a Congenital Limb Deformities; is a Craniofacial Abnormalities
